# autosomal dominant nonsyndromic deafness 88

Organism: Homo sapiens
Source: Alliance of Genome Resources disease annotations
Evidence codes: IAGP association of genotype and phenotype

An autosomal dominant nonsyndromic deafness characterized by postlingual progressive severe sensorineural hearing loss with tinnitus that has material basis in heterozygous mutation in the EPHA10 gene on chromosome 1p34.

Associated genes (1):
- EPHA10 (EPH receptor A10): implicated, IAGP

Identifier: DOID:0070611
Synonyms: deafness, autosomal dominant 88; DFNA88; hearing loss, autosomal dominant 88
Parent terms: is a autosomal dominant nonsyndromic deafness
